Aortic arches defect
Homo sapiens, Enrichr library Rare Diseases AutoRIF ARCHS4 Predictions

Set type: genes associated with a disease
Resource: https://amp.pharm.mssm.edu/geneshot/

Genes (200):
ABL1 ADRA2C AHCY ALYREF ANKRD52 ANKS6 AP3D1 ATAD3A ATXN2L BAG6 BAMBI BCAR1 BUB1 CAD CARM1 CBS CBX2 CCT3 CCT7 CDC25A CDC34 CDC45 CDH24 CDK16 CDT1
CEP85 CHAF1A CHD4 CHERP CHTF18 CIZ1 CKAP5 CLUH CPSF1 CSNK1E CTB-50L17.10 DAG1 DDB1 DDX11 DDX54 DGCR8 DHX37 DNAAF5 DOK4 E2F1 EEF2 EIF3B EIF3C EIF4G1 ENTR1
EPHB4 ERF ESPL1 FBXL19 FKBP4 FOXC1 FOXM1 FSCN1 GAL GANAB GATAD2A GCN1 GSE1 GTF3C1 H2AX HCFC1 HDGF HIC2 HIRA HMX1 HNRNPAB HNRNPL HNRNPUL1 HOXB9 HOXC13
HUWE1 HYOU1 IGF2BP1 IGSF3 ILF3 INCENP INTS1 IPO7 IQGAP3 JPT2 KDELR1 KDM1A KDM5C KHSRP KIF26A KIF2C KIFC1 KLRG2 KPNB1 LAPTM4B LMNB1 LMNB2 LONP1 LRRC59 MAZ
MCM2 MCM4 MCM7 MDC1 MDK MTA1 MTOR MYBBP1A MYBL2 NACC1 NCAPD3 NCAPG2 NELFB NKX2-5 NME2 NOC2L NONO NR2F6 NSD2 NT5DC2 NUP205 PA2G4 PABPC4 PELP1 PES1
PIP5K1A PKMYT1 PKN3 POLD1 POM121 PPM1G PPP5C PRAME PRC1 PRKDC PRPF19 PRPF8 PRRC2A PRRC2B PSMD3 PTBP1 PTMS PYCR1 RAC3 RANGAP1 RCC1 RCC2 ROR2 SCRIB SENP3
SERBP1 SETD1A SF3A2 SLC1A5 SLC25A1 SLC29A2 SLC4A2 SMAD6 SMARCA4 SMARCD1 SMC1A SMG5 SMO SMPD4 SNAPC4 SNRNP200 SNRPA SPAG5 SPINDOC SRM SSRP1 STRN4 TAOK2 TBCD TCOF1
TEAD2 TEAD4 TICRR TLX2 TOMM20 TRAF7 TRAP1 TRIM28 TRIP6 U2AF2 UBA1 UBA2 UBE2S UBFD1 UBQLN4 UBR4 VANGL1 VARS1 WDR5 XPO5 YBX1 ZMYND19 ZNF205 ZNF598 ZNF768
